# axonemal basal plate

Organism: Gallus gallus
Source: Gene Ontology annotations
Aspect: cellular component
Evidence codes: IBA biological aspect of ancestor; IEA electronic annotation

Part of the axoneme consisting of a highly electron-dense region at the distal end of the ciliary transition zone within the axonemal lumen at which the axonemal central pair of microtubules is connected to the rest of the axonemal structure.

Genes annotated directly (1):
- WDPCP (WD repeat containing planar cell polarity effector): is active in, IBA | located in, IEA

Identifier: GO:0097541
Synonyms: axoneme basal plate
Parent terms: is a cellular anatomical structure; part of axoneme
